positive regulation of prostaglandin secretion
Mus musculus, Gene Ontology annotations

Any process that activates or increases the frequency, rate or extent of the regulated release of a prostaglandin from a cell.

Identifier: GO:0032308
Synonyms: up regulation of prostaglandin secretion; up-regulation of prostaglandin secretion; upregulation of prostaglandin secretion
Parent terms: is a positive regulation of icosanoid secretion; is a regulation of prostaglandin secretion; is a positive regulation of secretion by cell
Regulates: positively regulates prostaglandin secretion
Child terms with annotated genes: positive regulation of fever generation by positive regulation of prostaglandin secretion (2)
Aspect: biological process
Evidence codes: IDA direct assay; IEA electronic annotation; IMP mutant phenotype; ISO sequence orthology

Genes annotated directly (9):
- Pla2g10 (phospholipase A2, group X): involved in, IEA; ISO
- Pla2g3 (phospholipase A2, group III): acts upstream of or within, IMP (has input prostaglandin E2) PMID:28947740
- Il1b (interleukin 1 beta): involved in, IDA PMID:19940926
- Edn1 (endothelin 1): involved in, ISO; IEA
- Ptges (prostaglandin E synthase): acts upstream of or within, IMP (occurs in colon; has input prostaglandin E2) PMID:26828067
- Mif (macrophage migration inhibitory factor (glycosylation-inhibiting factor)): involved in, IMP (part of positive regulation of innate immune response) PMID:11756671
- Oxt (oxytocin): involved in, ISO; IEA
- Pla2g4a (phospholipase A2, group IVA (cytosolic, calcium-dependent)): acts upstream of or within, IMP (occurs in colon; has input prostaglandin E2) PMID:26828067
- P2rx7 (purinergic receptor P2X, ligand-gated ion channel, 7): acts upstream of or within, IMP (positively regulates prostaglandin secretion) PMID:16269410

Genes annotated directly: involved in, ISO (4):
Mapk9, Il1a, Map2k6, P2ry2

Further genes annotated to more specific terms (2):
- Tnfrsf11a (tumor necrosis factor receptor superfamily, member 11a, NFKB activator)
- Tnfsf11 (tumor necrosis factor (ligand) superfamily, member 11)
